GO term: glycolipid binding
Species: Homo sapiens
Database: Gene Ontology annotations
Description: Binding to a glycolipid, any compound containing one or more monosaccharide residues bound by a glycosidic linkage to a hydrophobic group such as an acylglycerol, a sphingoid, a ceramide (N-acylsphingoid) or a prenyl phosphate.
Identifier: GO:0051861
Parent terms: is a lipid binding; is a carbohydrate derivative binding
Child terms with annotated genes: GPI anchor binding (9); glycosphingolipid binding (12); sulfatide binding (6)
Aspect: molecular function
Evidence codes: IDA direct assay; IEA electronic annotation; ISS sequence or structural similarity

Genes annotated directly (6):
- CD1C (CD1c molecule): enables, IDA PMID:21167756
- CLEC4E (C-type lectin domain family 4 member E): enables, ISS; IEA
- CLN3 (CLN3 lysosomal/endosomal transmembrane protein, battenin): enables, IDA PMID:18317235
- GLTP (glycolipid transfer protein): enables, IDA PMID:15287756; IDA PMID:15901739
- HSPA2 (heat shock protein family A (Hsp70) member 2): enables, IEA
- PLEKHA8 (pleckstrin homology domain containing A8): enables, IDA PMID:17687330; IEA

Further genes annotated to more specific terms (25):
- CEACAM5 (CEA cell adhesion molecule 5)
- CLIP3 (CAP-Gly domain containing linker protein 3)
- CLN6 (CLN6 transmembrane ER protein)
- DPEP1 (dipeptidase 1)
- EPDR1 (ependymin related 1)
- FCGR3B (Fc gamma receptor IIIb)
- GPAA1 (glycosylphosphatidylinositol anchor attachment 1)
- IL2 (interleukin 2)
- LAMA1 (laminin subunit alpha 1)
- LAMB1 (laminin subunit beta 1)
- LYN (LYN proto-oncogene, Src family tyrosine kinase)
- MAG (myelin associated glycoprotein)
- MANF (mesencephalic astrocyte derived neurotrophic factor)
- PIGK (phosphatidylinositol glycan anchor biosynthesis class K)
- PIGT (phosphatidylinositol glycan anchor biosynthesis class T)
- PIGU (phosphatidylinositol glycan anchor biosynthesis class U)
- PPT1 (palmitoyl-protein thioesterase 1)
- PSAP (prosaposin)
- RTN4R (reticulon 4 receptor)
- SELL (selectin L)
- SELP (selectin P)
- THY1 (Thy-1 cell surface antigen)
- TPP1 (tripeptidyl peptidase 1)
- TREM2 (triggering receptor expressed on myeloid cells 2)
- ULBP2 (UL16 binding protein 2)
